Organism: Homo sapiens
Source: KEA3, PIPs library
Content: binding partners predicted by PIPs

Interacting proteins (21):
- ACTG1 (actin gamma 1)
- CD2AP (CD2 associated protein)
- CTPS1 (CTP synthase 1)
- ERCC3 (ERCC excision repair 3, TFIIH core complex helicase subunit)
- FOS (Fos proto-oncogene, AP-1 transcription factor subunit)
- FOSL2 (FOS like 2, AP-1 transcription factor subunit)
- GIT2 (GIT ArfGAP 2)
- HDAC1 (histone deacetylase 1)
- PABPC1 (poly(A) binding protein cytoplasmic 1)
- PABPC4 (poly(A) binding protein cytoplasmic 4)
- PARD6A (par-6 family cell polarity regulator alpha)
- PDPK1 (3-phosphoinositide dependent protein kinase 1)
- PRKCA (protein kinase C alpha)
- PRKCE (protein kinase C epsilon)
- SGK1 (serum/glucocorticoid regulated kinase 1)
- SGK2 (serum/glucocorticoid regulated kinase 2)
- SGK3 (serum/glucocorticoid regulated kinase family member 3)
- SH3KBP1 (SH3 domain containing kinase binding protein 1)
- SNW1 (SNW domain containing 1)
- TXK (TXK tyrosine kinase)
- ZAP70 (zeta chain of T cell receptor associated protein kinase 70)

Kinase: PRKCB (protein kinase C beta)
